Organism: Xenopus laevis
Source: Alliance of Genome Resources disease annotations
Evidence codes: IEA electronic annotation

Associated genes (2):
- rbbp8.L (retinoblastoma binding protein 8 L homeolog): implicated via orthology, IEA based on RBBP8 (Hsa)
- rbbp8.S (retinoblastoma binding protein 8 S homeolog): implicated via orthology, IEA based on RBBP8 (Hsa)

Disease: Seckel syndrome 2
A Seckel syndrome characterized by growth retardation, microcephaly with impaired intellectual development, and a characteristic facial appearance that has material basis in homozygous mutation in the RBBP8 gene on chromosome 18q11.
Identifier: DOID:0070013
Synonyms: bird-headed dwarfism 2; microcephalic primordial dwarfism 2; SCKL2; Seckel-type dwarfism 2
Parent terms: is a Seckel syndrome; is a microcephaly; is a Dwarfism
